Organism: Mus musculus
Source: Gene Ontology annotations
Aspect: biological process
Evidence codes: IDA direct assay; IEA electronic annotation; IMP mutant phenotype; ISO sequence orthology

Genes annotated directly (6):
- Gabrb3 (GABRB3, gamma-aminobutyric acid type A receptor subunit beta 3): acts upstream of or within, IMP PMID:27077953
- Igf1r (insulin-like growth factor I receptor): involved in, ISO
- Tmbim6 (transmembrane BAX inhibitor motif containing 6): involved in, IEA; ISO
- Tnf (tumor necrosis factor): involved in, ISO
- Tuba1a (tubulin, alpha 1A): involved in, IDA PMID:20037577
- Ufl1 (UFM1 specific ligase 1): acts upstream of or within, IMP PMID:20531390

Genes annotated directly: involved in, IEA (5):
Creb1, Ghsr, Hcn1, Kcnb1, Pcna

Further genes annotated to more specific terms (6):
- Amigo1 (adhesion molecule with Ig like domain 1)
- Fyn (Fyn proto-oncogene, Src family tyrosine kinase)
- Grin2d (glutamate receptor, ionotropic, NMDA2D (epsilon 4))
- Hpca (hippocalcin)
- Lmnb1 (lamin B1)
- Prkn (parkin RBR E3 ubiquitin protein ligase)

GO term: response to L-glutamate
Any process that results in a change in state or activity of a cell or an organism (in terms of movement, secretion, enzyme production, gene expression, etc.) as a result of an L-glutamate stimulus.
Identifier: GO:1902065
Parent terms: is a response to amino acid; is a response to nitrogen compound; is a response to oxygen-containing compound
Child terms with annotated genes: cellular response to L-glutamate (6)
